Relations of Homo sapiens SLC13A1 in curated interaction databases, through Pathway Commons

SLC13A1 interacts with ACOT2 (BioGRID) [PMID 18407958]; ACTBL2 (BioGRID) [PMID 33961781]; ACTR10 (BioGRID) [PMID 18407958]; APLP2 (BioGRID) [PMID 18407958]; ARL6IP1 (BioGRID) [PMID 18407958]; ASS1 (BioGRID) [PMID 18407958]; CD59 (BioGRID) [PMID 18407958]; COQ5 (BioGRID) [PMID 18407958]; COQ9 (BioGRID) [PMID 18407958]; CRYAB (BioGRID) [PMID 18407958]; DYNLL1 (BioGRID) [PMID 18407958]; FTL (BioGRID) [PMID 18407958]; GRN (BioGRID) [PMID 18407958]; HSPA1A (BioGRID) [PMID 18407958]; HSPA1B (BioGRID) [PMID 18407958]; HSPA7 (BioGRID) [PMID 18407958]; MKRN1 (BioGRID) [PMID 18407958]; NDUFS5 (BioGRID) [PMID 18407958]; NHERF1 (BioGRID) [PMID 18407958]; NHERF2 (BioGRID) [PMID 18407958]; OGDHL (BioGRID) [PMID 18407958]; PDZK1 (BioGRID) [PMID 18407958]; PNPLA6 (BioGRID) [PMID 18407958]; PRSS8 (BioGRID) [PMID 18407958]; RHOA (BioGRID) [PMID 18407958].
SLC13A1 interacts with SDHD (BioGRID) [PMID 18407958]; SEC61A1 (BioGRID) [PMID 18407958]; SELPLG (BioGRID) [PMID 18407958]; SERPINA1 (BioGRID) [PMID 18407958]; TBRG1 (BioGRID) [PMID 18407958]; TM4SF1 (BioGRID) [PMID 18407958]; TMED10 (BioGRID) [PMID 18407958]; TP53I11 (BioGRID) [PMID 18407958]; TSPAN3 (BioGRID) [PMID 18407958].